Compound: PD182982
Species: Homo sapiens
Database: Probes & Drugs

Targets (11):
- GRIA1 (glutamate ionotropic receptor AMPA type subunit 1): biochemical pActivity 5.7
- GRIA2 (glutamate ionotropic receptor AMPA type subunit 2): biochemical pActivity 5.7
- GRIA3 (glutamate ionotropic receptor AMPA type subunit 3): biochemical pActivity 5.7
- GRIA4 (glutamate ionotropic receptor AMPA type subunit 4): biochemical pActivity 5.7
- GRIN1 (glutamate ionotropic receptor NMDA type subunit 1): biochemical pActivity 5.25
- GRIN2A (glutamate ionotropic receptor NMDA type subunit 2A): biochemical pActivity 5.25
- GRIN2B (glutamate ionotropic receptor NMDA type subunit 2B): biochemical pActivity 5.25
- GRIN2C (glutamate ionotropic receptor NMDA type subunit 2C): biochemical pActivity 5.25
- GRIN2D (glutamate ionotropic receptor NMDA type subunit 2D): biochemical pActivity 5.25
- GRIN3A (glutamate ionotropic receptor NMDA type subunit 3A): biochemical pActivity 5.25
- GRIN3B (glutamate ionotropic receptor NMDA type subunit 3B): biochemical pActivity 5.25
